# NIK-SMI1

Organism: Homo sapiens
Source: Probes & Drugs

Targets (5):
- LRRK2 (leucine rich repeat kinase 2): inhibitor; biochemical pActivity 6.61
- MAP3K14 (mitogen-activated protein kinase kinase kinase 14): inhibitor; biochemical pActivity 9.64; cellular pActivity 7.74
- MAP4K5 (mitogen-activated protein kinase kinase kinase kinase 5): inhibitor; biochemical pActivity 7.3
- PKD1 (polycystin 1, transient receptor potential channel interacting): biochemical pActivity 6.92
- PRKD1 (protein kinase D1): inhibitor; biochemical pActivity 7.12
